Organism: Homo sapiens
Source: DSigDB
Evidence: text mining of abstracts

Genes named with it (14):
- POMC (proopiomelanocortin): PMID 21980808, 25068307, 19200987, 21534945, 22672867, 21646284
- CPB1 (carboxypeptidase B1): PMID 24621779, 20024693, 22654799, 23696597, 24694176, 24694176
- CYP2B6 (cytochrome P450 family 2 subfamily B member 6): PMID 22262854, 20639616, 19660520, 20132843, 21932247, 24793988
- BRD2 (bromodomain containing 2): PMID 20537623, 20650451, 23780369, 22313871, 21779785, 22893695
- PRL (prolactin): PMID 21876518, 19217093, 22470868, 19657814, 20231113, 23766607
- HSD3B1 (hydroxy-delta-5-steroid dehydrogenase, 3 beta- and steroid delta-isomerase 1): PMID 24372086, 22579964, 22654799, 24793988, 23065845
- CYP17A1 (cytochrome P450 family 17 subfamily A member 1): PMID 22087261, 22087261, 21123943, 22170725, 20841309, 21559465
- CYP21A2 (cytochrome P450 family 21 subfamily A member 2): PMID 21980808, 20933513, 23141285, 22985688, 19799922, 19799922
- SULT2A1 (sulfotransferase family 2A member 1): PMID 23252206, 20001571, 19726039, 21530060, 21062435
- IGFBP1 (insulin like growth factor binding protein 1): PMID 22500393, 22500393, 21387179, 21387179, 20337700
- CYGB (cytoglobin): PMID 23073980, 19660520, 20132843, 20850485, 21730243, 24577112
- SHBG (sex hormone binding globulin): PMID 24476082, 21060161, 21787799, 23766607, 22811306, 23136466
- INS (insulin): PMID 22088317, 24708094, 19217093, 21307134, 22470868, 21933155
- SIL1 (SIL1 nucleotide exchange factor): PMID 23969190, 22893695, 20841309, 20841309, 22215337, 21029627

Compound: hydroxyprogesterone
